Disease: Metanephric adenoma
Species: Homo sapiens
Database: DisGeNET, all sources
UMLS: C1266045
Class: Neoplastic Process

Score below 0.1, mostly text-mined (6):
BRAF, B3GAT1, CCND1, EPHB2, EPO, MAPK1
